Organism: Homo sapiens
Source: Harmonizome dataset PFOCR Pathway Figure Associations 2024
Set type: pathway
Association: protein-pathway associations extracted from figures in published literature
Measurement: association by literature curation

Genes (8):
- RUNX2 (RUNX family transcription factor 2)
- MT-CO2 (mitochondrially encoded cytochrome c oxidase II)
- MMP3 (matrix metallopeptidase 3)
- MYD88 (MYD88 innate immune signal transduction adaptor)
- BMP2 (bone morphogenetic protein 2)
- IRAK1 (interleukin 1 receptor associated kinase 1)
- TRAF6 (TNF receptor associated factor 6)
- CTNNB1 (catenin beta 1)

Gene set: PMC11356869__F2
East Asian Herbal Medicine (EAHM) effect on bone to prevent osteoporosis (Pathway Figure Optical Character Recognition, )
Study: PMC11356869
Link: https://pfocr.wikipathways.org/figures/PMC11356869__F2.html
